# PMC8390679-41467 2021 25186 MOESM5 ESM.xlsx-KDM5B-Unnamed 6 KDM5B

Organism: Homo sapiens
Source: Enrichr library Rummagene transcription factors
Set type: gene sets mined from supplementary tables of open-access papers
Resource: https://rummagene.com/

Genes (109):
NASP, GNPDA2, AK4P3, PIAS3, CDK18, TMEM60, EPHB4, TTC4, MRPS14, TIMP4, TRIM24, PTPRF, TNPO3, TRIM71, RBM33, APH1A, SACM1L, TRAPPC11, EFNA3, WDR82, CNPY4, RWDD2B, ICE1, OXNAD1, LNX1,
SUGCT, BTF3, RCC2, EXO1, PLCH1, CEPT1, MIOS, PLXNB1, TRIM33, ATXN7L1, RPS6KC1, METTL14, GPSM2, FAM76A, AGL, INPP4B, UBE2J2, EIF2B5, SETD5, GTF2I, TBC1D14, ARV1, DHRS3, ID3, TMEM50A,
VPS72, TAX1BP1, ADH5, NPRL2, IVNS1ABP, RICTOR, FOXP1, EPHB6, S100PBP, VANGL2, ROBO2, NCDN, SLMAP, PCP4L1, HNRNPD, RBM11, UBA6, CDK5, ACAP2, RBM46, LRRC47, OXSR1, SREK1, NAXE, USP33,
TAF9, DTX2, SP4, PPP2R3A, TPM1, TMEM234, PRKCI, GOLPH3, PHF13, DFFA, EPHX1, CCDC13, PLPP1, FGFR3, RPS6KA1, USP42, RPL9, SEC61G, MPC2, XRN1, TMEM192, GMPPB, AK4, SEMA5B, MIA3,
OSBPL9, DNALI1, DZIP3, EPB41, RABIF, MRPL47, PTPRZ1, DYRK1A, P4HTM

Study: PMC8390679
